Organism: Xenopus tropicalis
Source: Gene Ontology annotations
Aspect: biological process
Further genes annotated only to more specific terms: 986
Evidence codes: IBA biological aspect of ancestor; IEA electronic annotation; ISS sequence or structural similarity; NAS non-traceable author statement

Genes annotated directly (3):
- egr1 (early growth response 1): acts upstream of or within, ISS
- foxj1.2 (forkhead box J1, gene 2): acts upstream of or within, NAS PMID:16461016; IEA
- spty2d1 (SPT2 chromatin protein domain containing 1): acts upstream of or within, ISS

Genes annotated directly: acts upstream of or within, IEA (762):
ago2, ahr, ahrr, alx1, alx4, ankrd45, ar, arid2, arnt, arnt2, arx, asxl1, asxl2, asxl3, atf1, atf2, atf3, atf4, atf5, atf5.2, atf6, atf6b, atf7, atoh7, atxn1,
atxn1l, bach1, bach2, barhl1, barhl2, barx1, barx2, batf, batf2, batf3, bhlhe40, bhlhe41, bix1, bix1.2, bix1.4, bix1.5, bix1.6, bmal1, bmal2, bsx, casz1, cbfa2t2, cbfa2t3, cdc42bpg, cdc5l,
cdca7, cdca7e, cdca7l, cdx1, cdx2, cdx4, cebpa, cebpb, cebpd, cebpe, cebpg, cenpbd1, ciita, cited1, cited2, cited4, clock, cnot2, cnot3, coe3l, cof28l, creb1, creb3, creb3l1, creb3l4,
creb5, crebbp, crebrf, crebzf, crem, crx, ctcf, ctr9, cux1, cux2, dbp, dbx1, dbx2, ddit3, dlx1, dlx2, dlx3, dlx4, dlx5, dmbx1, dmrt1, dmrt2, dmrt3, dmrta1, dmrta2,
dmrtb1, drgx, duxa, e2f1, e2f3, e2f4, e2f5, e2f6, e2f7, e2f8, ebf1, ebf2, ebf3, ehf, elf1, elf2, elf3, elf5, elk1, elk3, elk4, emsy, emx1, emx1l, emx2,
en1, en2, eomes, ep300, epas1, erf, erfl, erg, esr-5, esr1, esr2, esrra, esrrb, esrrg, esrrgr, esx1, ets1, ets2, etv1, etv2, etv3, etv3l, etv4, etv6, evx1,
evx2, ewsr1, fev, fli1, fos, fosb, fosl1, fosl2, foxa1, foxa2, foxa4, foxb1, foxb2, foxc2, foxd1, foxd2, foxd3, foxd4l1, foxd4l1.2, foxe1, foxe3, foxf1, foxf2, foxg1, foxh1,
foxi1, foxi2, foxi3, foxi3.2, foxj1, foxj2, foxj3, foxk2, foxl1, foxl2, foxl3, foxn1, foxn3, foxn4, foxo1, foxo3, foxo4, foxo6, foxp1, foxp2, foxp3, foxp4, foxq1, foxr1, fubp1,
fus, gabpa, gata1, gata2, gata3, gata4, gata5, gata6, gatad1, gatad2a, gatad2b, gbx2, gbx2.2, gcm1, gcm2, gsc, gsc2, gsx1, gsx2, gtf2h3, hbp1, helt, hes1, hes2, hes4,
hes5, hes5.10, hes5.2, hes5.3, hes5.4, hes6, hes6.2, hes7, hes7.2, hesx1, hey1, hey2, hhex, hif1a, hira, hivep3, hlf, hlx, hmx1, hmx2, hmx3, hnf4a, hnf4b, hnf4g, hnrnpk,
hoxa1, hoxa11, hoxa13, hoxa2, hoxa3, hoxa4, hoxa5, hoxa6, hoxa7, hoxa9, hoxb1, hoxb2, hoxb3, hoxb4, hoxb5, hoxb6, hoxb7, hoxb8, hoxb9, hoxc10, hoxc11, hoxc12, hoxc13, hoxc3, hoxc4,
hoxc5, hoxc6, hoxc8, hoxc9, hoxd1, hoxd10, hoxd13, hoxd3, hoxd4, hoxd8, hoxd9, hsf1, hsf2, hsf2.2, hsf3, hsf4, hsf5, ikzf2, ikzf4, irf1, irf10, irf2, irf3, irf4, irf5,
irf6, irf6.2, irf7, irf8, irf9, irx1, irx2, irx3, irx4, irx5, isl2, isx, itgb3bp, jun, junb, jund, jund.2, kat2a, kat2b, kat5, kat6a, kat7, kat8, kdm1a, khsrp,
kmt2a, kmt2c, l3mbtl1, l3mbtl2, l3mbtl3, lbh, lbx2, lhx1, lhx2, lhx3, lhx4, lhx5, lhx6, lhx8, lhx9, lin52, lmx1a, lmx1b, lmx1b.2, LOC100145450, LOC100485064, LOC100485482, LOC100485697, LOC100485943, LOC100486032,
LOC100486247, LOC100486443, LOC100486793, LOC100486951, LOC100487103, LOC100487439, LOC100487768, LOC100488076, LOC100488377, LOC100491743, LOC100494833, LOC100495401, LOC100495895, LOC100496074, LOC100498520, LOC101730723, LOC101730877, LOC101731011, LOC101731420, LOC101731488, LOC101732003, LOC101732669, LOC101732904, LOC101733844, LOC101734394,
LOC101735065, LOC105945182, LOC105945432, LOC105945436, LOC105945437, LOC105945439, LOC105945441, LOC105945546, LOC105948311, LOC108644768, LOC108644780, LOC108645272, LOC108645295, LOC108645524, LOC108648780, LOC108648870, LOC116406478, LOC116406756, LOC116407556, LOC116407557, LOC116407563, LOC116407565, LOC116407576, LOC116407577, LOC116407593,
LOC116407595, LOC116407596, LOC116407600, LOC496795, lrif1, lrrfip1, lrrfip2, maf, mafa, maff, mafg, mafk, mbtd1, med15, med31, meis1, meis2, meis3, meox2, mga, MGC147402, mitf, mix1, mixer, mkx,
mllt10, mllt6, mn1, mnx1, morf4l1, mrgbp, msl3, msx1, msx2, mta1, mta2, mterf3, myb, mybbp1a, mybl1, myc, mycl, mycn, myf5, myf6, myod1, myog, myrf, myrfl, myt1,
myt1l, ncoa1, ncoa3, nelfe, neurod1, neurod2, neurod4, neurod6, nfat5, nfatc1, nfatc2, nfatc3, nfatc4, nfe2, nfe2l1, nfe2l2, nfe2l3, nfia, nfib, nfic, nfix, nfkb1, nfkb2, nfya, nfyb,
nif3l1, nkx1-1, nkx1-2, nkx2-1, nkx2-2, nkx2-3, nkx2-4, nkx2-5, nkx2-6, nkx2-8, nkx3-1, nkx3-2, nkx3-3, nkx6-1, nkx6-2, nkx6-3, not, notch1, notch2, notch3, npas2, npas3, nr1d1, nr1d2, nr1h2,
nr1h4, nr1h5, nr1i2, nr1i3, nr2c1, nr2c2, nr2e1, nr2e3, nr2f1, nr2f2, nr2f5, nr2f6, nr3c1, nr3c2, nr4a1, nr4a2, nr4a3, nr5a1, nr5a2, nr6a1, nrl, olig2, or5ar6, otp, otx1,
otx2, ovol1, pasd1, patz1, pax1, pax2, pax3, pax5, pax6, pax6l, pax7, pax8, pax9, pbx1, pbx2, pbx3, pdx1, pgr, phf20l1, phox2a, phox2b, pitx1, pitx2, pitx3, pknox1,
pknox2, pogk, pou1f1, pou2f1, pou2f2, pou2f3, pou3f1, pou3f2, pou3f3, pou3f4, pou4f1, pou4f2, pou4f3, pou4f4, pou5f3, pou5f3.2, pou5f3.3, pou6f1, pou6f2, ppara, ppard, pparg, prop1, prox1, prrx1,
prrx2, pwp1, qrich1l2, rara, rarb, rarg, rax, rax2, rbpj, recql5, rel, rela, relb, rere, rfx1, rfx2, rfx4, rfx5, rfx6, rfx7, rora, rorb, rorb.2, rorc, rps6ka5,
runx1, runx1t1, runx2, runx3, rxra, rxrb, rxrg, sap130, sap25, sap30bp, sbno2, scmh1, scml2, sebox, setd2, setd7, sfmbt1, sfmbt2, shox, shox2, sim1, sim2, sin3a, sin3b, six1,
six2, six4, smad1, smad10, smad2, smad3, smad4, smad6, smad6.2, smad7, smad9, smarca2, smarca4, smarcc1, smarcc2, soho1, sox1, sox14, sox2, sox21, sox3, spdef, spi1, spib, spic,
st18, stat1, stat2, stat3, stat3.2, stat4, stat5b, stat6, sub1, supt4h1, taf15, taf1d, taf6l, tbr1, tbx1, tbx15, tbx18, tbx2, tbx20, tbx21, tbx22, tbx3, tbx4, tbx5, tbx6,
tbxt, tbxt.2, tcf19, tcf3, tead1, tead2, tef, terf2ip, tfap2a, tfap2b, tfap2c, tfap2d, tfap2e, tfdp1, tfdp2, tfe3, tfeb, tfec, tgif1, tgif2, thra, thrb, tle1, tle2, tle4,
tle5, tlx1, tlx2, tlx3, tp53, tp53bp1, tp63, tp73, trps1, tsg101, uncx, vax1, vax2, vdr, ventx1, ventx1.2, ventx2, ventx2.2, ventx3, ventx3.2, vgll1, vgll2, vgll3, vgll4, vsx2,
wt1, xbp1, xicof6.1l, yeats2, yeats4, zbtb38, zfhx2, zfhx3, zfhx4, zfp2, zfx, zglp1, zmynd8, znf132, znf143, znf180, znf205, znf250, znf268, znf324b, znf329, znf347, znf383, znf397, znf432,
znf577, znf630, znf649, znf665l, znf670, znf71, znf711, znf721, znf782, znf783 (provisional), znf786, znf81

Genes annotated directly: acts upstream of or within, IEA | involved in, IBA (27):
- nab1 (NGFI-A binding protein 1)
- nfil3 (nuclear factor, interleukin 3 regulated)
- znf84l (zinc finger protein 84 like)
- rsf1 (remodeling and spacing factor 1)
- LOC101733761 (zinc finger protein 182)
- krbox5 (KRAB box domain containing 5)
- LOC105945443 (uncharacterized LOC105945443)
- crebl2 (cAMP responsive element binding protein-like 2)
- nab2 (NGFI-A binding protein 2 (EGR1 binding protein 2))
- ccar1 (cell division cycle and apoptosis regulator 1)
- znf37a (zinc finger protein 37A)
- hmga2 (high mobility group AT-hook 2)
- thibz (thyroid hormone induced bZip protein)
- gon4l (gon-4-like)
- nfil3l (nuclear factor interleukin 3 regulated like gene 1)
- kdm5b (lysine demethylase 5B)
- perm1 (PPARGC1 and ESRR induced regulator, muscle 1)
- LOC101732789 (oocyte zinc finger protein XlCOF7.1-like)
- foxn2 (forkhead box N2)
- foxm1 (forkhead box M1)
- mycbp (MYC binding protein)
- sbno1 (strawberry notch homolog 1)
- znf282 (zinc finger protein 282)
- znf177 (zinc finger protein 177)
- nsd3 (nuclear receptor binding SET domain protein 3)
- vsx1 (visual system homeobox 1)
- tcfl5

Genes annotated directly: acts upstream of or within, IEA; ISS (5):
- lbx1 (ladybird homeobox 1)
- mafb (v-maf avian musculoaponeurotic fibrosarcoma oncogene homolog B)
- rfx3 (regulatory factor X3)
- ncoa2 (nuclear receptor coactivator 2)
- foxc1 (forkhead box C1)

Genes annotated directly: involved in, IBA (97):
actr8, tox, apbb3, kdm5a, phf10, gpbp1l1, pbxip1, brca2, brd3, znf516, hcfc1, prmt8, brd4, znf280d, ascc2, LOC100496815, nono, sap30, znf217, wtip, ing5, baz1a, apbb2, LOC100486202, kmt2e,
actr5, znf513, ascc1, LOC101731710, LOC116411626, rybp, pogz, brdt, znf462, znf827, lin54, aff3, nsd2, LOC116411646, scrt2, znf142, hcfc2, mlf2, LOC116411645, prmt3, LOC116411612, aff1, sfpq, LOC101735118, snai1,
prmt7, rps6ka4, sap30l, taf5l, aff4, nsd1, LOC116411609, atp1b4, LOC100496042, prmt9, prmt5, dpf3, limd1, setd5, prmt1, prmt2, wwc3, znf335, trrap, znf219, nfxl1, atf7ip, utp4, pspc1, rbbp7,
yaf2, aff2, dpf2, prdm8, mlf1, zup1, carm1l, ash1l, bnc2, apbb1, tesmin, kdm5c, snai2, aebp1, znf536, brd2, dpf1, ing4, LOC100494024, atf7ip2, carm1, rbbp4

GO term: regulation of DNA-templated transcription
Any process that modulates the frequency, rate or extent of cellular DNA-templated transcription.
Identifier: GO:0006355
Synonyms: regulation of cellular transcription, DNA-dependent; regulation of transcription, DNA-dependent; regulation of transcription, DNA-templated
Parent terms: is a regulation of gene expression; is a regulation of RNA biosynthetic process
Regulates: regulates DNA-templated transcription
Child terms with annotated genes: regulation of transcription by RNA polymerase I (9); regulation of transcription by RNA polymerase II (1508); regulation of transcription by RNA polymerase III (3); regulation of DNA-templated transcription elongation (28); negative regulation of DNA-templated transcription (343); positive regulation of DNA-templated transcription (443); regulation of transcription by glucose (1); regulation of lncRNA transcription (1); regulation of miRNA transcription (2); regulation of mitochondrial transcription (3); regulation of DNA-templated transcription initiation (6)
